Regulator: Max (Max protein)
Species: Mus musculus
Database: RegNetwork

Targets (2256):
Pfn4, Akip1, mmu-miR-470-5p, Hsdl1, Ddx56, Rnf10, Ewsr1, mmu-miR-208a-3p, Npm1, Bcl7c, Ubr5, Tmem209, Acbd7, Hes3, Fam163b, Get3, Hmmr, BC027231, Taf4b, Adamts6, Snord69, 2210408F21Rik, C230037L18Rik, Gm9895, Zic1,
Particl, Ddx39b, Unc93b1, Acvr2b, Usp16, mmu-miR-346-5p, Ak2, Arl8b, Ccdc22, Mapk8, Hnrnpdl, Ccnyl1, Xrcc5, Tsc22d4, Ydjc, mmu-miR-3093-3p, mmu-miR-433-5p, Sh3bp5, mmu-miR-20b-3p, A430005L14Rik, Rfx3, Dnttip2, mmu-miR-3070a-5p, Oxnad1, Lactb2,
Sox12, Stk40, Rrs1, Atp6v0d1, Snora74a, Csk, Arfgap3, Mir451a, Znfx1, Prc1, Cdk8, Syce2, Pcdhb1, Wdr36, mmu-miR-470-3p, Cecr2, Abhd11, Siva1, Rpl23, Mir1893, Pyroxd1, Tent5a, Snord7, mmu-miR-107-3p, Hps5,
Rchy1, Mir1956, Lrrc46, Srfbp1, Scfd2, AI837181, Slc7a5, Slc35b1, Mir1967, Gm2093, Mapre2, Mrpl43, Zgrf1, Arhgap35, Ccnd1, Eif4e, Rars1, Mir6409, Mir19a, Amd1, Kat8, Dazap2, Slc35f6, Btbd8, Snord93,
Atp13a3, mmu-miR-3065-5p, Pigp, Eme1, mmu-miR-463-3p, Prok2, Ppat, Naa10, Snora41, Pbrm1, mmu-miR-880-3p, Rmi1, Uhrf1, Tmem11, Sesn2, Smcr8, Phf20l1, Ap3m1, Akap10, Sec24c, Rcvrn, Bcl7b, Spring1, Tmed2, Armc5,
Hoxaas3, Cwf19l2, Calm3, N4bp2l1, Cth, Supv3l1, Mgme1, Poglut1, Slc25a44, Rpa2, mmu-miR-463-5p, Rcc1, Mcrs1, Gm17801, Get4, Mrps18c, Ldha, Pxmp2, Elp6, Rplp1, Vps8, Enkur, Hspg2, Dnaaf10, Acot6,
Fabp3, Cdc37l1, Dohh, Hdac2, Deaf1, Dpp7, Pcyox1, Tef, Nr1d1, Rfc1, Epor, mmu-miR-20a-5p, 0610030E20Rik, Depdc7, Pak1ip1, BC048355, 6230400D17Rik, Adissp, Timm10, BC052040, Ankhd1, Kansl1, Derl3, Tac4, mmu-miR-331-5p,
Sltm, Cpeb4, Ntrk1, Ahcyl2, Senp3, Nlrp3, Nudt9, Ube4b, Dusp2, mmu-miR-1247-3p, Plekhn1, Dctn4, Dmac2, Uba52, Rack1, mmu-miR-431-3p, Jmy, mmu-miR-107-5p, Leng9, Tnfaip3, Mtap, Bcas3, Fsaf1, mmu-miR-211-3p, Foxred2,
Tmem74b, Cd164, Kctd9, Imp3, Ccdc12, Ier2, Amd2, Msi2, Btbd9, BC048403, Cpne6, Rad9a, Mir1900, Trim16, Pde4a, Hnrnpf, Mir568, Syncrip, Ints3, Sec24a, Ercc6l2, Gm16853, Atf7ip, Eif3a, Znrf3,
Gmppb, Pcbp1, Smtnl1, Trmt6, Mafa, Rab21, Coxfa4l2, Trpc4ap, Mir320, Bcl11a, Gramd4, Ampd2, Akt1, Kyat1, Cog5, Guk1, Calm2, C230096C10Rik, Dph1, mmu-miR-5117-3p, Stk26, Tipin, Wfikkn2, Hectd3, Sack1h,
Acy1, Hsd17b8, Eif1, Aen, mmu-miR-3070a-3p, Ruvbl1, Cldn18, 4930455D15Rik, Pfn2, Fntb, Atg5, Med18, Pa2g4, Il6ra, Nudcd3, Efcab8, mmu-miR-106a-3p, Mlx, Fras1, Slc39a11, mmu-miR-141-3p, Snora16a, Ilf3, mmu-miR-17-5p, Psmg4,
Sema7a, Chd8, Dynlt2a3, mmu-miR-127-3p, Pfdn6, Pias2, Gorasp1, Mapk11, Ino80, Aldh6a1, Cbx5, LOC640611, Bcap29, Rnmt, Ran, Pus7, mmu-miR-219-5p, Mybbp1a, Aff4, Uqcc5, Rpp38, Mex3a, Khdrbs1, Zbtb1, Kdm8,
Pdhb, Rpl22, Zc3h4, Mir17, Mettl8, mmu-miR-1199-5p, Aars1, Frat1, Fam3c, Nanog, mmu-miR-878-3p, Kcmf1, mmu-miR-302a-3p, Sox21, Utp23, mmu-miR-181c-5p, Phc3, Sin3a, Chid1, Slc37a4, Cnbd2, 2310057M21Rik, mmu-miR-5107-3p, Hoxb2, Trpm7,
Ubac2, Tmem256, Kat14, Gtf2f1, Rnf130, Nos1, Mir6413, Tnk2, Kcnn4, Slc39a8, Rtn4, Zfp472, Clhc1, Cmss1, Stt3b, Canx, Gm10373, B4galt2, Rai1, Zpr1, Dhrs7b, 8430423G03Rik, Tmem185b, Rpl14, Sash3,
Nup133, Dcaf11, Mettl16, Gdpgp1, Mir5099, Prdm2, Zbtb39, Pkn2, Arid2, Gm9958, Hoxc12, Shoc2, Nomo1, Narf, Qki, Lims1, Zcchc2, Wipi2, Cuta, Mdc1, Tmem28, Commd8, Bend3, Met, Pidd1,
mmu-miR-421-5p, Luc7l3, Epop, Myo9a, H4c8, Max, mmu-miR-19b-2-5p, Tnrc6c, Irag2, Fkbp10, Gmpr2, Ccdc126, Slc25a33, Ltap1, Ddx21, Ubap2, Smyd2, Hscb, Ntmt1, Cenpt, Amer1, Dnajc8, Txnrd1, AI848285, Psma4,
Gnpat, Snhg3, Fkbp11, Gna13, Rccd1, Slirp, Pabpc1, Fjx1, Ube2b, Rab30, Mttp, Mir19b-1, Syt3, Tbk1, Obscn, Ube2d-ps, Mnt, Fam98a, Klhl24, Ddx3x, Hbp1, Mccc2, Nrros, mmu-miR-208a-5p, Ulk2,
H2-D1, Zfp59, Gm16845, Pdk2, Snx8, Smyd4, Hoxb5, Snhg26, Arsg, Eif5a2, Wdr46, Zbtb49, Spmip1, Slc39a9, Gm5544, Pggt1b, Lzts2, Six2, Alg11, Spmap1, Scand1, Hoxb4, Eif3b, Utp18, Rnu11,
Cog4, Gm13363, Tmem181a, Mir2139, Caskin2, Or13j1, 2810408I11Rik, Mknk2, Mta1, Pdxk, Zdhhc16, 9630001P10Rik, Mapkapk3, Cacna1f, Trir, Hdgfl2, Cep162, Barhl1, Rev1, Sord, Exoc1, 2700099C18Rik, Hira, Larp4, Pusl1,
Ercc8, Ciart, Gcsh, Cuedc2, Dusp1, Anxa9, Eif5a, Eif4h, Commd9, Fadd, Slc35e4, Msl2, Tspan4, Cdk6, Mir3061, Kidins220, Gpam, Atpaf2, Sybu, Ubtd1, Btbd7, Eef1e1, Atf1, Nkx6-3, Rusc1,
Lrfn4, mmu-miR-1298-3p, Mir1949, Tgfbr3l, Snord37, Actrt3, Hs3st3b1, En1, Surf1, Ogdhl, Nme1, St6galnac3, Lamtor1, Msl3, 1700120C14Rik, Rhog, Prr3, Ptch1, Plekho2, Vdac1, Git1, Cisd2, Creb5, Sh3gl1, Tmed7,
Kif26b, Ehd1, Pacs2, Ccdc191, mmu-miR-331-3p, Mir6357, Snrpa, Sim2, Hnrnpa1, mmu-miR-19a-3p, Iars1, Uqcc6, Bnip3, Josd2, Dolk, Lyar, Rrn3, mmu-miR-138-2-3p, Lsm12, Agpat5, Mpst, Pbld2, B930059L03Rik, mmu-miR-5625-3p, Ece2,
Ddx25, Wdr5, Derl1, Hexd, mmu-miR-183-5p, Nbn, Lnpk, Ascc2, Akap11, Cyp20a1, Prkcsh, Mir5100, Wipf2, Zfp566, Ccnh, mmu-miR-92a-3p, Akap1, E2f3, Mir6400, Slc12a9, Syce1l, Des, Slc5a6, Clns1a, mmu-miR-18a-5p,
mmu-miR-881-3p, Snord1c, Marchf9, D030028A08Rik, Taf9, Dusp3, Sh2d4b, Ubqln4, Trmt112, mmu-miR-1251-3p, Strap, mmu-miR-5107-5p, Nfx1, Crebrf, Ebna1bp2, Trim46, P4hb, Fgf15, Gpsm2, Zbtb25, Dpagt1, Dcaf7, H2-L, Armc9, Ears2,
Nab2, Mga, Pcm1, Nr1d2, Tdg, mmu-miR-138-5p, Nat10, Phospho1, Dctd, Epg5, Ptgr3, Clcn3, Slc6a15, Sf3b4, Siral2, Ctdp1, Blcap, Ntpcr, mmu-let-7c-2-3p, Pibf1, Vgf, Zgpat, mmu-miR-3068-3p, En2, Mir6358,
Gosr2, Trib1, Cers2, Snx2, Hoxb7, Pwp1, Herpud1, Cnnm1, Lmna, Prkg1, Kansl1l, Dlg1, Castor1, Tbc1d24, Mrpl41, Pfn1, Slc12a7, Gigyf2, BC031781, Ccdc9, H2ac12, Pgghg, Zfp292, Aimp2, Pex13,
Mir6380, Tfb2m, Mxd1, Aldh2, BC031353, Map2k3os, Rpp14, Pip4p1, Rcl1, Dnmt3a, Arl3, Pdk1, H2-T24, Rbm15b, Banf1, Kcna7, 4930413G21Rik, Gtf2ird2, Shmt2, mmu-miR-374b-5p, mmu-miR-320-3p, Smad2, Tmem79, Ndufaf8, Mir6415,
Zfp639, 1700113A16Rik, Mxi1, Steap3, Tmem86a, Prmt1, Pus3, Fam168b, mmu-miR-19a-5p, Ptger3, Aarsd1, Siah2, Ptges2, Stra13, Cc2d1b, Mrpl23, Pnpla7, Mthfd1, Brix1, Ppp1ca, Hdgf, Prrt2, Apobec3, Muc5b, mmu-miR-5617-5p,
Srd5a1, Pcx, Lhx6, Msra, Taf11, Tars1, E2f6, Chtf8, Ppp1r1b, Ccar1, Mcm2, Spib, Npw, Dync2i1, Thsd4, Supt7l, Comtd1, Mfsd11, Gtf3a, Mbd6, 2700049A03Rik, Cep57l1, Adk, Lrrc59, Prr18,
B4galnt4, Klf4, Fastk, Ibtk, Insm1, Srsf7, Hes2, Rps20, 1810014B01Rik, mmu-miR-20b-5p, Selenof, Grm3, Ajm1, Orai1, mmu-miR-615-5p, 1110034A24Rik, Cdkn2d, Shmt1, Plin5, Morn4, Rufy1, Aldoa, H2bc12, Otud1, Snord110,
Qtrt2, Dnajb5, Ndufv1, Zfp943, Slc39a7, Mir28b, mmu-miR-345-3p, Hook2, mmu-miR-142-3p, Glyr1, Ilk, Sp1, Rsph3a, Mrpl17, Phf7, Chsy1, Prmt3, mmu-miR-374b-3p, Eif4a1, Txndc5, Nudcd2, Smarca2, Ttpal, Ephb2, Igf1r,
Morf4l2, Arid1a, Scaper, Lpin2, Slc25a10, Bhlhe40, Fbxl2, Chchd7, Ttc13, Tnpo2, Myl12a, Nit1, Timm9, Plxdc1, Vac14, mmu-miR-345-5p, mmu-miR-3081-5p, Srm, Tomm6os, Qsox1, Cpt1a, Dnajc16, Atp6v1e1, Mir144, Mfsd2a,
Naf1, mmu-miR-141-5p, Sgsm2, Mettl3, Gfm1, Crmp1, Alkbh1, Mir1942, mmu-miR-133a-5p, Hacd4, Eif2s2, Abce1, Pcid2, Msto1, Xrn2, Arap3, AI450353, Eno3, mmu-miR-3097-5p, Hnrnpk, Zdhhc3, Ptprf, Fbxl12os, Naa25, Megf8,
Sp9, mmu-miR-224-3p, Fam163a, G630025P09Rik, Seh1l, Wnt10a, 2410002F23Rik, Map2k3, Plekha4, Carm1, Fbll1, mmu-miR-3076-3p, Topors, Srd5a3, Ptprs, Cnppd1, Chaf1a, Ino80e, Hsph1, Scap, Cops7a, 1700001O22Rik, Sgpp1, Fam76b, Fn3krp,
Atp6v0e, mmu-miR-211-5p, Matr3, Hemk2, Ube2q1, Tbcel, Amigo1, Snord88c, mmu-miR-142-5p, Bola2, Abcc10, Snx32, Kat6a, mmu-miR-1968-3p, Sec14l5, Rpl3l, Foxk1, Hnrnpul2, Ctrl, Ltv1, Snora7a, Hps3, mmu-miR-702-3p, Lztfl1, Ammecr1l,
Teddm2, Rhebl1, Mvb12b, C030006K11Rik, Yipf2, Ano6, Pola1, Mdn1, Mir3065, Hus1, Mob1b, Rmc1, mmu-miR-183-3p, Cct4, Tmem132e, Tceal1, Rhof, Tpst1, Sulf2, Smarcd2, Gnpda1, Glb1, mmu-miR-18b-5p, Camkk1, mmu-miR-363-3p,
Dnaja2, Fancf, 4930544D05Rik, Slc4a2, Trim55, Pole, Tfap4, Chrm1, Mrps15, Ppil1, Hcfc2, Snord66, Orc4, Rcbtb1, Rps10, Gm15545, Gm10658, Immt, Tmem169, Adcy3, Wdr43, mmu-miR-18b-3p, Morc2a, Ticam1, Sptbn2,
Smndc1, Ntn3, Ppcs, Taf6, Dgat2, Pip4k2c, Ldb1, mmu-miR-378a-3p, Ndel1, Atp6v1c1, Gfod1, Adgrl1, Sod2, mmu-miR-1224-3p, Bptf, Tfrc, Zfp239, Tmc6, Zfp39, Cluh, Dbil5, Rspry1, Ppa1, Sap30, H4c6,
A630089N07Rik, Lin52, Gla, Hacl2, U2af2, Pprc1, Tcea2, Txndc9, Mir6365, Nudt8, Dctpp1, Septin11, Uxt, Lipe, Cfap97d1, Tgif1, Cnpy3, Acp5, mmu-miR-3096b-3p, mmu-miR-17-3p, mmu-miR-1298-5p, Zfp738, Gaa, Tial1, mmu-let-7b-5p,
Med13, Mrpl40, Ppip5k2, Angpt1, Emp3, Il15ra, Dip2b, Ddx19b, Camkv, Rpusd2, Kri1, Hspbap1, Ubxn10, Hsp90b1, Tbrg1, Epb41, Ccdc167, Ptprz1, Exosc5, Rspo2, Qtgal, Depdc1b, mmu-let-7c-5p, Snhg15, St3gal1,
Aasdhppt, Gadd45b, Cul5, Snord17, Fshr, Cdk2, mmu-miR-1964-5p, Borcs6, Slc6a2, 5430416N02Rik, Tuba4a, Usp31, Ogfod2, Rnf227, Kpnb1, Cmtr2, mmu-miR-92a-1-5p, Ppp1r3b, Taf8, Tasp1, Tle6, Ccdc116, Aatf, Sypl2, Bsg,
Ptp4a2, Cad, Mxd3, Atcay, Chchd4, Stmn1, Snhg4, Tatdn2, Rasgrp2, Commd4, Iqce, Bhlhe41, Gata3un, Rps9, Bub3, Xpot, Klhl21, Dkc1, Sh3tc2, Khk, Elovl4, Mir92-1, Slc43a1, Snord95, Gtf2h1,
Nr4a3, Zzz3, Fen1, Egln2, Gm15408, Prpf3, Dlgap4, AI314831, Atp5mj, mmu-let-7i-3p, Usp32, Foxo3, Atp8a1, Ldlr, Kcnd1, mmu-miR-187-3p, mmu-let-7b-3p, mmu-miR-19b-3p, Tbl1x, Tmc8, Gnai3, Ddx5, Mir3964, Hacd3, Rtn4rl1,
Lemd2, Senp2, Adnp, Gas5, Pla2g12a, Mrpl27, H4c14, Klf7, Cdk4, mmu-miR-3097-3p, Rbck1, Rabep1, Mtch1, Set, Got1, Usp3, Ivns1abp, Znrf2, 3000002C10Rik, mmu-miR-9-3p, Scrt2, mmu-miR-1968-5p, E130317F20Rik, Chchd2l2, mmu-miR-302c-3p,
Extl2, Ankrd16, Slco5a1, Hspd1, Tcof1, Trub2, Nhlrc1, Pigw, 3110001I22Rik, Socs2, mmu-miR-341-3p, Zfp758, Paics, Ccdc78, mmu-miR-140-3p, Mycbp, Slc1a5, Gm4872, Ric1, Snora33, Manf, Skor1, Srsf3, Rnf145, mmu-miR-346-3p,
Bdnf, Gclc, Kdm6a, Usp10, 2310022B05Rik, Nop10, Clcn6, Pin1, Dcun1d1, Napa, Mir20a, Aspscr1, Mir6394, Gucy1a2, Riok2, Pbdc1, Erich4, Tm4sf20, Chordc1, Acat1, Dnajc2, Rcor2, Lfng, Srpra, Ift54,
Slc35b2, Galc, Exosc3, Arl2, Pip5k1a, Ccdc43, Urgcp, Plcg2, Tfip11, Trappc10, Snora43, Mir3961, Nr4a2, Gyg1, Mir6344, Cpt1b, Mcrip2, Mapk14, Itgb2, Rps12, Mir1965, Lin54, Snord104, Hoxb3, Dym,
Cetn3, Ddx18, Sumo2, mmu-miR-31-3p, Mir615, mmu-miR-181d-5p, mmu-miR-6537-3p, Mir6359, Pias3, Slc25a26, Ppp1cc, H2ax, Rela, mmu-miR-1188-3p, Supt16, Trim58, Ryr1, Nagpa, AY074887, Drg2, Hoxc5, Mcm7, Hmga1b, Sgtb, Wsb1,
Bax, Foxp4, H2az1, Gga2, Crocc, Ppy, Kcnt1, Mrm1, Aldh18a1, Rnh1, Slc25a32, Snhg7, Mthfr, Casp9, Gm7008, Plagl1, Fbxo30, Ptbp1, mmu-miR-5117-5p, Pnpo, Ccdc88c, mmu-miR-5625-5p, mmu-miR-3058-3p, Mir770, Ap5z1,
Pilrb2, Cbx3, Parp1, Polr3d, Cdkl3, mmu-miR-9-5p, St6galnac4, Wdr77, mmu-miR-143-3p, Isy1, 4930483O08Rik, Stk4, Aup1, Hpcal4, Jag2, Eif3h, Pak6, Mrpl18, Pfdn2, Mtg1, Sppl3, Lyrm9, mmu-miR-875-3p, Nek8, Zbed6,
mmu-miR-320-5p, Eftud2, Nol11, Tceal3, mmu-miR-452-3p, Sec23ip, Snhg16, Klhl28, mmu-miR-224-5p, Pfkm, Slc38a7, Ccne2, Sgta, Slurp2, Trp53, Crabp1, Mfsd2b, Mycl, Txn1, Nob1, Ifi30, Bmp2k, Arhgap26, 4930507D05Rik, mmu-miR-133a-3p,
Tcam1, Mir18, Utp4, 4930581F22Rik, Cux2, Tmem222, Ranbp1, Slc25a51, Mm2pr, Enoph1, Zfp438, Taf7, Ubl4a, Pif1, Espl1, Kdelr2, Pes1, Atp5mk, Hgh1, Slc10a3, Slc16a10, Pbxip1, Abhd14a, Abl2, Zfp94,
Fbxo32, mmu-miR-1966-5p, Mir6236, Zfp944, Sigmar1, Mbd3, Lrp3, mmu-miR-1188-5p, mmu-miR-677-3p, Sardh, Pnrc2, Tshz1, mmu-miR-5617-3p, Cirbp, Rab5c, B3galt6, Cwf19l1, E130304I02Rik, Or10a5, Cyrib, Ppargc1b, Myc, Fars2, Hspa4, Dhodh,
Zbtb42, Hnrnpr, 2310011J03Rik, Taf1, mmu-miR-302a-5p, Cnot4, Tcp11l2, Mchr1, Ltbr, Qtrt1, Rpl10a, Anapc13, mmu-miR-3061-5p, Cdv3, Mir1224, Klf15, Paqr9, Nek9, Snora64, mmu-miR-3068-5p, H2aj, Pet117, Nfic, Slc35e1, mmu-miR-3471,
Kbtbd3, Phpt1, Flcn, Pten, Tex10, Sae1, Snord4a, Man2c1os, Gtf3c4, Atp5mc1, Polr1g, Pisd-ps2, Mir709, Sh3kbp1, Pdcd2, Sfxn2, E2f1, Tada2a, Ankrd13b, Tcta, Cib1, mmu-miR-19b-1-5p, Pafah2, Or51r1, Rpl32,
Phykpl, Psma7, C030037D09Rik, Surf2, Tor1b, Tcte3, Rrp9, Hsd17b7, Tomm6, Prr12, mmu-miR-3065-3p, Pou5f1, Cct7, Hspb9, mmu-miR-5626-5p, Gin1, Shprh, Atic, Fip1l1, Eid1, Mir6397, Slc16a6, Wdr55, Fcgr1, Abhd17b,
Septin9, Ccnt1, Mir6411, Mir702, Trmo, Rab5a, Spryd4, Wbscr25, C4a, Mettl6, Taf12, Celf1, Bnip3l, mmu-miR-431-5p, Vamp4, Hnrnph3, Cep95, mmu-miR-3544-3p, Nucleolin, mmu-miR-770-5p, Tmem9, mmu-miR-10b-3p, 2310033P09Rik, Rps2, mmu-miR-421-3p,
Arfrp1, Gdf9, Ubxn4, G730013B05Rik, Tmeff2, Rex1bd, Fbxo33, Rapsn, Uba1, Dr1, Ankrd10, mmu-miR-770-3p, Fam185a, Macrod1, Slc33a1, Lpcat4, 3110045C21Rik, C130036L24Rik, 4831440E17Rik, Mycn, Hspa8, Polr2h, Otud3, Rpl8, Pank1,
Prpf31, Tlnrd1, mmu-miR-140-5p, mmu-miR-302b-5p, Vps37b, Letm2, Zfp942, mmu-miR-181c-3p, Ric8a, Snx5, Gm12191, Slc37a3, 2010320M18Rik, Snord100, Senp8, Rab24, Epn1, Tmem59l, E330020D12Rik, Nop2, Pcsk9, Spns2, Rnf44, Nptn, Nme6,
Dusp7, Psme3, Itch, Cep41, Sgk1, Selenos, Rnf41, Suz12, Ubap2l, Slc49a4, Wdr89, Snx20, Osgep, Eif3j2, Mapk13, Cipc, Gmip, Snora21, Riok1, Pcgf2, Mllt3, Ap1s2, Nfix, Clpp, Me2,
mmu-miR-741-3p, Slc33a2, Mef2d, AA465934, Serpine2, C330013E15Rik, Epc1, Snord1a, Serf2, Bfar, mmu-miR-219-2-3p, Rpl23a, Vcp, Tmem147, 1700030K09Rik, Serinc4, AI314180, Hat1, Snord42b, 4930520O04Rik, Cln3, Swsap1, Sco2, mmu-miR-3086-3p, AV051173,
mmu-miR-144-5p, Trim27, AW549877, Tmem43, mmu-miR-127-5p, Ctbp2, mmu-miR-302d-3p, Anapc15, Snora44, Galnt6, Snora26, Ctps1, Repin1, Plp2, Map4k3, Ung, Cr1l, Atp2b1, Rdm1, Dhx40, Pax6os1, mmu-miR-3086-5p, Tia1, Mospd2, Nup153,
Nol6, Zfp747l1, Rabac1, Kdm6b, Atp6v1f, Metap1d, Rpl21, 3110056K07Rik, Sil1, Rab3il1, Ubc, Galk1, mmu-miR-31-5p, Slc51a, Spn, Abcf2, Bivm, Hk2, Kcne4, Tsn, mmu-miR-3070b-5p, Lrrc45, Slc61a1, Pdcd4, Pitx3,
Per1, Taf4, Carmil2, Ptp4a1, mmu-miR-677-5p, Slc60a2-ps2, Pts, Cep63, Dpy30, Atp6v0b, Zfp623, Large2, mmu-miR-3544-5p, Rfx4, mmu-miR-3058-5p, mmu-miR-598-5p, Niban2, Bex4, Mcoln1, Clint1, Ldah, Arhgap12, Ranbp2, Rps25, Lamp1,
Agtrap, Tamm41, Srebf1, Gm16062, Nudt19, Naa16, Catsperd, Slc46a1, Tceal8, Fbxl19, Got2, Cdyl, Trim25, Hdac5, Zbtb37, Relb, Eef1d, mmu-miR-1251-5p, Uqcrq, Ss18, Rnaseh1, Elk1, mmu-miR-1965, Dtd1, Lypd1,
Exosc7, Eif4ebp1, Nup93, Zfp574, St6gal1, Trim3, Dhx35, Urb2, Tuba1b, Atf7, Dusp12, Vps50, Mecp2, Foxp2, Cables1, Foxo4, Retreg2, Stag3, Hif1a, Smim41, Etfbkmt, Eef2, G6pc3, Mrpl2, Gemin7,
Tardbp, Tmem107, Dcph1, Kif2c, Ctnna3, Slc19a1, Psmb10, Usp35, Prps1, Mettl4, Cgref1, Pop7, Snapc2, Kdm3a, Fhip2a, Snord96a, mmu-miR-1224-5p, mmu-miR-219-1-3p, Igsf9, Prelid3a, Leng8, Dnajb9, Abhd2, Dynlt2a2, mmu-miR-598-3p,
Dnajb14, Zfp553, Bkgd, mmu-miR-486-3p, Gdnf, Sphk1, 1110002L01Rik, Tmed10, mmu-miR-702-5p, Snhg5, Txlna, Pced1a, Klf16, Apoa5, Ubn1, Faap24, Sdad1, Ncor1, Mfng, Mief2, Cabyr, Hmgcl, Rida, Rdh11, Slc25a36,
mmu-miR-181d-3p, Zcwpw1, Rasal3, Wdr4, Mfsd1, Snora61, Mir599, Carf, Mthfd1l, Rps28, mmu-miR-10b-5p, Atp7b, mmu-miR-3076-5p, Gamt, C87436, Irak4, Pno1, Polg, Srgap2, mmu-miR-96-5p, Anln, Parp2, Calr, A730008H23Rik, Ccnl2,
Brox, Polr3c, Zfp729a, Sox2, Prdx4, Hes6, Mirlet7i, mmu-miR-486-5p, Rangrf, Ogfod1, AI316807, Rassf3, Timm8a1, Bap1, Foxk2, Ddx11, Kat5, Mir1191, Maco1, Tmem131l, Naa15, Nln, Ndufs1, Cul7, Ccnd2,
Hmgn2, Tmem220, Rfesd, Dph5, Vps16, Bckdha, mmu-miR-1966-3p, Aida, Mir6420, Marchf8, Pgap4, Akt1s1, Rab11fip1, Prpf39, Nop56, Mir6367, mmu-miR-145a-3p, Phlda2, mmu-miR-615-3p, Ndufaf2, Cmc1, Ciapin1, Adck5, Sh2b3, mmu-miR-875-5p,
Ube3d, mmu-miR-881-5p, Rbbp5, Tma16, Dop1a, mmu-miR-143-5p, Klf10, Gne, Hmga1, Ipo7, Arfgef2, Mepce, Tcerg1, Irf9, Ndufa7, Gp1bb, Apobr, Ecsit, Zic3, Tom1l2, Mat2a, Gart, Mir17hg, Lss, Nle1,
Gpd1, Itga4, Sir2l1, Lap3, Arhgap20, Mettl23, B230119M05Rik, Lpar5, Cdkn1c, Tmem41b, Chchd3, Psmd5, Slfn14, H4c16, Pum3, Smad3, Parl, Psmd9, Foxd3, Fbxl12, 2900005J15Rik, Fancl, Angptl4, Ago3, mmu-miR-378a-5p,
Foxp3, Hjurp, mmu-miR-452-5p, Pard6b, Nup50, Bnip1, Gbf1, Kansl2, Snord99, Lipt1, Hypk, Ypel2, Slc20a2, Klc4, Slc36a1, Fut4, Bcas2, BC090627, Rnf2, Ccdc134, Scaf11, mmu-miR-200c-5p, Mir142, Hspa9, Srsf2,
Stat5a, Ezr, Sptbn4, Mapre1, Eef1b2, mmu-miR-18a-3p, Rcan1, Tob2, Tnpo3, Cks1b, Lsm7, Mir3096b, Foxred1, Pecr, Ankle1, Ybx3, Hoxa11os, Usp36, Trappc5, Slc35a5, 4930556M19Rik, Usp2, D930032P07Rik, Ybx1, Gar1,
Cdca7, Man2c1, Amigo3, Slc16a1, Mtx3, Rnft2, Gabarapl2, Rheb, Cpeb1, Aqp8, Dnpep, S100a1, Slc38a9, Rps18, Kdm4b, Utp25, Or10a2, Dqx1, mmu-miR-302d-5p, Ptpdc1, Rpia, Hnrnph2, Fabp9, Acaa2, Vps33a,
Skp2, Dvl2, mmu-miR-1199-3p, Lrsam1, Irs4, mmu-miR-3060-5p, Eif4b, Pias4, Abtb2, Mir6372, Tmppe, Pdia2, 9430019J16Rik, Snord82, Ehmt2, Slc7a1, Mapk12, Nsmce2, Igsf8, Tubb5, Mir5124b, Prpf38b, Snord47, Eif1ad, Rpl30,
Mrpl22, Ankrd12, Adck1, Pla2g6, Tcp1, mmu-miR-96-3p, Rexo2, mmu-miR-3081-3p, Nras, Rbm43, Pus1, mmu-miR-341-5p, Aurka, Uso1, Alkbh2, Afg2b, Cnot6l, Usp15, Slc26a2, Trappc8, Psmb3, Utp6, Mir1983, Mcph1, Mbtd1,
Polr3g, Ppp1r3d, Icam5, mmu-miR-106a-5p, Tspoap1, Rpl35, mmu-miR-1247-5p, Ipo13, Orai3, Snord42a, mmu-miR-367-5p, Bag2, Cdk5, Asphd1, mmu-miR-302c-5p, Ppp1cb, 1700022E09Rik, Erh, mmu-miR-3061-3p, Apex1, Fscn2, Tzmp1, Alg8, Lyrm4, Foxj3,
Hapstr1, Meiob, Rn4.5s, Tpra1, Dtymk, Mir705, Son, Pelp1, mmu-miR-5619-5p, 1600020E01Rik, Slc2a13, Brdt, Mxd4, Noc2l, B230217O12Rik, Cacnb1, Tsen54, Prelid1, Flii, Tesk2, Meak7, Klhl17, Trmt11, Pth1r, Drc3,
Gemin4, Stam2, Zfp81, Stat3, mmu-miR-363-5p, mmu-miR-3070b-3p, Gtf2h5, Cracr2b, Mafk, mmu-let-7i-5p, Rpl19, Plgrkt, Mir6244, Washc5, Jade1, Ciao1, Tomm5, Mapk1ip1l, Or6k2, Tbl2, Alad, Mir6393, Mms19, Pcdhga4, Zc3h11a,
Tbkbp1, Cited2, Rgs7, mmu-miR-92a-2-5p, Slc66a2, Zfp507, Astl, Snx18, Dbp, Med28, Hmgn1, Tbc1d13, Thnsl1, Rpph1, BC024978, Ralgapb, mmu-miR-880-5p, mmu-miR-302b-3p, Chek1, Pigl, Chkb, Vps26a, Khsrp, Prpsap1, mmu-miR-1964-3p,
Zbtb35, Tom1, AI462493, Pacc1, Cd24a, Yif1b, Cep295, Fam229a, Faf1, Atg3, Igf2r, Odf2, Them6, Gpalpp1, Ramac, Birc6, Pgm2l1, mmu-miR-187-5p, Nfam1, Myh7b, Poglut2, Zfp207, Pvt1, Osbpl8, Caml,
Coa7, Wipi1, Slain2, Atosb, Htr5b, Pycr3, Tmem69, Mir1950, mmu-miR-3093-5p, Mtfp1, Tsr1, Arl6ip4, Unc45b, Ago4, Gtpbp2, Fbxl18, Nfe2l3, C030016D13Rik, Evc, Adhfe1, Sertad2, Tdg-ps2, Mtarc2, Snord57, mmu-miR-878-5p,
Asph, Pcdha4b, Fam91a1, Sfxn1, Esyt1, Snhg12, Bet1l, Dph3, Dcaf13, Dhx9, Pcdha4, Pias1, Mir1898, Gcat, Carmn, Lpxn, Cnnm2, mmu-miR-433-3p, Gpbp1l1, Snord88a, Aatk, Cbarp, Ppp1r13l, Dnase2a, Vdac2,
mmu-miR-5619-3p, Tex22, Atad3a, Larp1, Dancr, Eif3j1, Sugt1, Crls1, Picalm, Snora17, Rdh5, 1700016G22Rik, 1810055G02Rik, Snord1b, Kmt2c, Ddx55, Gm15612, Cct3, Eif4g2, Zswim5, 4933401H06Rik, Stpg2, Sdf4, mmu-miR-145a-5p, mmu-miR-741-5p,
Tug1, Krtcap2, Foxn2, Flt3, Dleu2, Tab2, Rarg, Syt14, Igf2bp1, Lrrc24, Ciz1, Oser1, Atp5if1, Impdh2, Lcorl, Pfn3, Prkag2, Yy1, Ankfy1, BC048644, Gm5643, Selplg, mmu-miR-6537-5p, Erf, Shfl,
Gpbp1, Megf9, Wrap53, 4930525D18Rik, Rad51b, Taf1c, Rbm19, Cdca2, Zfp420, Tec, Gns, AA415398, Oasl1, Thra, Amdhd2, Kars1, Srsf1, Zpbp, Camk4, mmu-miR-144-3p, Gfra1, Saysd1, Klf9, Esrra, Arv1,
Tmem120b, Dennd6a, Cfdp1, 2310010J17Rik, Usp1, mmu-miR-20a-3p, 5930430L01Rik, Cnbp, Fam174c, mmu-miR-3060-3p, Prmt7, Hnrnpul1, Bloc1s1, Id2, Crtc1, Slc20a1, Susd1, Asxl2, mmu-miR-5626-3p, Snord19, Odad3, Ctrcos, Gm10052, Ifrd2, A930007I19Rik,
mmu-miR-3096b-5p, Tnpo1, Rpusd4, mmu-miR-200c-3p, Xpo7, Gtf2a1, Avpi1, Abracl, Slc52a2, Ppia, Nr2f1os, Gtf2f2, Nsd3, BC107364, Casp7, Slc12a6, Fdx2, Parp11, Odc1, Hs6st2, Smad7, Tomm34, Pdss1, Mre11a, Odad4,
Mex3c, Orai2, Atxn3, Pfkp, Xtbd1, Rbbp6
